Organism: Aspergillus nidulans FGSC A4
Source: Gene Ontology annotations
Aspect: molecular function
Further genes annotated only to more specific terms: 966
Evidence codes: IEA electronic annotation

Genes annotated directly: enables, IEA (8):
- be1
- ANIA_02472 (PP2C family serine/threonine-protein phosphatase)
- ANIA_02018 (protein amyA)
- ANIA_06324 (protein amyE)
- ptcG (type 2C protein phosphatase PTC1)
- ANIA_03388 (protein amyF)
- ANIA_01358 (PP2C family serine/threonine-protein phosphatase)
- ANIA_00914 (type 2C protein phosphatase PTC6)

GO term: cation binding
Binding to a cation, a charged atom or group of atoms with a net positive charge.
Identifier: GO:0043169
Parent terms: is a ion binding
Child terms with annotated genes: AMP binding (4); thiamine pyrophosphate binding (7); phosphatidylcholine binding (2); arginine binding (1); metal ion binding (964); L-tyrosine binding (1); tryptophan binding (1); S-adenosyl-L-methionine binding (2)
